Gene list: G-rich strand telomeric DNA binding
Species: Homo sapiens
Database: Harmonizome dataset GO Molecular Function Annotations 2025
Link: http://amigo.geneontology.org/amigo/term/GO:0098505
Set type: molecular function
Association: gene-molecular function associations from curated gene annotations
Measurement: association by literature curation

Genes (10):
TERF2IP POLR1A POLR1B HNRNPA2B1 HNRNPA1 CTC1 TERF1 POT1 TERF2 NABP2
